# TCF7L1 (transcription factor 7 like 1)

Organism: Homo sapiens
Source: ChEA3 tissue library, heart
Content: genes co-expressed with the factor in samples of this tissue

Co-expressed genes (300):
OLFM2, ZSCAN10, ABHD12B, SOX13, PRDM14, SCNN1A, MTA3, PAK1, TERF1, DPF2, PSMB2, TMEM125, RND2, ERICH1, THOC3, CFAP95, NLRP7, USP44, GPC4, PMAIP1, PLK1, FGF19, ESRP2, RPRM, SYT6,
XRCC1, AP1M2, FHDC1, GLDC, ADISSP, FRAT2, GALNT3, TFAP2C, EPHX3, MAP7, RPL39L, MAD2L2, FOXH1, GUCA1A, SOX2, KRTCAP3, TESMIN, PUM3, CD24, PHC1, SEPHS1, KIF5A, GNG4, VSIG10L, KDF1,
SBK1, PHF21B, TP73, ZFP42, RASAL1, CBLC, WIPI2, HTR1D, CNMD, SEMA6A, CRIPTO3, FOXB1, LEFTY1, PKMYT1, TOP1MT, WDR12, NMU, GDF3, CTB-50L17.10, RFC4, SALL2, PCGF2, SAE1, ARHGEF39, ZDHHC22,
GABRQ, PDZD4, CRIPTO, HSP90AB1, TIMCC, KLK8, UQCC3, FA2H, NUDT1, L1TD1, ZNF687, MIS18A, ATIC, ESRP1, MEF2B, SELENOV, SLC7A3, ATCAY, EPHA1, KLRG2, UTF1, FBL, LIMK1, CARMIL3, PRKCG,
TTC19, FBXO2, NLRP2, FOXA3, EPCAM, CLN8, FCHO1, DNMT3B, RTF1, TALDO1, DPPA2, YRDC, CAMKV, SRRM1, CDCA5, SNRPA, ABCF1, FAM222B, TERT, MEIOB, USP39, KCNK12, PSMG3, SNRPA1, WDR5,
ZNF589, DRAXIN, CARMIL2, ECEL1, NAT10, PIF1, ECEL1P1, SLC4A11, COPS7B, CYP2S1, POU5F1, RCE1, LAS1L, ALPG, JPT1, FOXI3, TLE1, PCSK9, HMGB3, LARGE2, AP3D1, CFDP1, ZNF296, MFSD6L, ADGRG5,
C2CD4C, TKT, OTUD5, LHFPL4, NANOGP8, ERP29, GABRA3, PTMA, DBNDD1, CHEK2, RP11-240B13.2, RNASEH2A, CRYBG2, GID8, PIPOX, HES3, RCC2, PIM2, NDC80, ARHGEF16, EEF1B2P2, ZNF212, FKBP1B, RHOV, NEFH,
C1orf35, SF3B2, HRH3, TRIM6, MREG, SOX21, POC1A, TUBB4A, RNF44, PSRC1, CCDC120, DDX27, EXOSC7, PIMREG, UBE2S, RMI2, CNFN, RUVBL2, CPSF4, PDCD2L, CNDP2, EEF1A1P17, CALB1, NKX1-2, RPSAP28,
VASH2, CRYGEP, SALL3, PGS1, CORO2A, FAXC, KIF18B, CNIH2, TONSL, EED, CLDN7, BRSK2, CDCA8, AARS1, GEMIN7, ZFP64, FGFR4, TXLNG, CZIB, MRPL48, ZNF581, TCF3, GPR143, TCERG1L, GAP43,
ARHGAP8, ETV4, CHID1, C19orf84, NOLC1, FAM220CP, CLDN3, DENND1C, MAGEA4, PTCD1, SUSD3, NIPSNAP1, PALM3, ABRACL, HNRNPD, HCFC1R1, CRB3, ARHGAP33, KDM2B, RPS16, SULT4A1, NELFA, BRPF1, ASF1B, PRPSAP2,
TTLL6, VSTM2B, RP11-51O6.1, POP5, LSM6, SYN3, NKAIN1, FAM120A2P, ACTB, SPOUT1, ALDH7A1, ISG20L2, CKMT1B, HHLA1, RP11-759L5.2, DIABLO, CLDN6, SYNGR3, CA11, TNFRSF8, GSTP1, CPNE9, MATK, RBFOX3, CNOT3,
MFSD2B, KCND1, MXD3, SV2A, VAV2, AC104131.1, RYBP, FCF1, PRKD2, ZNF398, NLE1, DDX46, LFNG, RTP1, ANKRD24, SMARCD1, CACNG7, TAFA5, GMIP, CCDC136, RP11-104D3.2, CKMT1A, MRNIP, PIANP, SETD6
